# histidine-tRNA ligase activity

Organism: Xenopus tropicalis
Source: Gene Ontology annotations
Aspect: molecular function
Evidence codes: IBA biological aspect of ancestor; IEA electronic annotation

Catalysis of the reaction: ATP + L-histidine + tRNA(His) = AMP + diphosphate + L-histidyl-tRNA(His).

Genes annotated directly (2):
- hars1 (histidyl-tRNA synthetase 1): enables, IEA; IBA
- hars2 (histidyl-tRNA synthetase 2): enables, IEA; IBA

Identifier: GO:0004821
Synonyms: histidyl-tRNA synthetase activity
Parent terms: is a aminoacyl-tRNA ligase activity
